telencephalon regionalization
Canis lupus familiaris, Gene Ontology annotations

The regionalization process that creates areas within the forebrain that will direct the behavior of cell migration in differentiation as the telencephalon develops.

Identifier: GO:0021978
Parent terms: is a regionalization; part of telencephalon development; part of forebrain regionalization
Aspect: biological process
Evidence codes: IEA electronic annotation

Genes annotated directly (1):
- SIX3 (SIX homeobox 3): involved in, IEA
